Organism: Saccharomyces cerevisiae S288C
Source: Alliance of Genome Resources disease annotations
Evidence codes: IEA electronic annotation

Associated genes (3):
- GZF3 (Gzf3p): marker via orthology, IEA based on GATA2 (Hsa) | implicated via orthology, IEA based on GATA2 (Hsa)
- GAT1 (Gat1p): marker via orthology, IEA based on GATA2 (Hsa) | implicated via orthology, IEA based on GATA2 (Hsa)
- DAL80 (Dal80p): implicated via orthology, IEA based on GATA2 (Hsa) | marker via orthology, IEA based on GATA2 (Hsa)

Disease: immunodeficiency 21
A primary immunodeficiency disease characterized by profoundly decreased or absent monocytes, B lymphocytes, natural killer (NK) lymphocytes, and circulating and tissue dendritic cells with normal or nearly normal T cell numbers that has material basis in heterozygous mutation in the GATA2 gene on chromosome 3q21.3.
Identifier: DOID:0111947
Synonyms: COMBINED IMMUNODEFICIENCY WITH SUSCEPTIBILITY TO MYCOBACTERIAL, VIRAL, AND FUNGAL INFECTIONS; DCML; dendritic cell, monocyte, B and NK lymphoid deficiency; DENDRITIC CELL, MONOCYTE, B LYMPHOCYTE, AND NATURAL KILLER LYMPHOCYTE DEFICIENCY; GATA2 deficiency; IMD21
Parent terms: is a autosomal dominant disease; is a primary immunodeficiency disease
